Transcription factor: ZNF253 (zinc finger protein 253)
Species: Homo sapiens
Database: ChEA3, Enrichr query co-occurrence library
Content: the 300 genes that most often appear with the factor in gene lists submitted for enrichment analysis

Co-occurring genes (299):
ZNF43, ZNF91, ZNF93, ZNF493, NCOA3, ZNF626, ZNF737, ZNF486, ZNF506, ZNF708, ZNF85, ZNF107, ZNF429, EGR1, ZNF273, ZNF117, ZNF675, ZNF681, ZNF100, ZNF680, ZNF254, ZNF141, ZNF92, ZNF138, ZNF260,
ZNF439, ZNF682, FZD9, LCOR, ZNF678, LRIG1, ZNF431, ATP8A1, ZNF14, CADPS2, ZNF566, ZNF420, ZNF738, KLHL24, ZNF844, ZNF567, PIGU, PCDHB16, ZNF616, ZNF829, ZNF714, POLR1B, TXNIP, MTUS1, ZNF430,
PTP4A3, ZNF606, ZNF83, AURKB, ZNF793, NBEA, ZNF610, PBX1, FNBP1L, ZNF528, ZNF480, SESN3, ZNF701, ZNF302, CXCL10, ZNF585A, ZNF615, ZNF605, NFIB, ZNF10, ZNF608, ZNF136, ZNF594, ARHGAP42, ZNF667,
ZNF90, HOOK2, ZNF772, ZNF320, SMIM29, RNF125, ZNF84, ZNF441, CREBRF, SATB1, MEST, ARID5B, TET1, ZFP14, FAM117B, ABCB1, ABAT, EMB, RFX3, ZNF595, HOOK1, TRPS1, ARID4A, ZNF649, PRKCSH,
PTBP2, ZIK1, ZNF850, POU2F1, KIF5C, PRKACB, CHEK2, ZNF813, TMT1A, GDF15, BCL11A, ZNF415, CHD6, GNPDA1, DAAM1, ZNF518A, FEM1C, ZNF160, ZNF780B, ZNF350, TIA1, PIK3R1, SOX4, FANCF, B3GNT2,
TCF7L2, ZNF33B, ZNF600, HHAT, VAV3, ZNF776, ZFP30, ZNF711, SESN1, MBTD1, ATOSA, ALCAM, PMAIP1, ZNF788P, ZNF578, ZNF248, ZNF267, ZNF257, PAG1, MBNL1, RORA, RMI1, SYNE2, ZNF585B, SORL1,
ZNF440, ZNF569, SNX10, RHOBTB3, ZNF736, ZNF614, PDPK1, IFI44, CELSR1, ZNF721, ARL4C, ZNF292, PIK3R3, NAPEPLD, BPTF, SEMA6A, ZNF347, ZNF559, BHLHE40, ZFP82, FAM169A, DZIP3, TGFBR3, GSTA4, ZBTB20,
NRIP1, ZNF208, BAZ2B, PXDN, SH3BGRL2, ATRX, ANK3, CCDC88A, ST6GAL1, HLTF, ZNF426, SAMD9, SERPINB8, JAKMIP2, MAN1A1, ZNF568, IGFBP5, GATM, THNSL1, RAB30, BCLAF1, ABLIM1, ZNF300, PKIA, ARRDC4,
REPS2, NOVA1, ADD3, ZNF709, FAM111B, CTDSP2, E2F5, ABCA1, JMJD1C, ZNF669, ZNF37A, ZNF836, SCAI, GINS1, NFIA, SAMD9L, DPYSL2, ZNF607, RESF1, STRBP, NR4A2, IFT74, MAT2A, MLF2, PDE3B,
CHD9, ATM, RFX7, RHOB, ID2, ATF7IP2, CEP97, ZNF432, ZNF551, LGR4, ACVR2B, CENPF, MGAT4A, CDK6, GABRB3, ANO5, TMEM123, IL7R, ZNF268, ZNF443, ZNF519, ZBTB41, ZNF33A, ZNF140, ZNF704,
ZNF468, NREP, ZNF470, CHD7, FGFR1, DLEC1, ZNF451, MAP1B, ZNF329, MYEF2, NAP1L3, PCMTD2, HNRNPU, MEGF9, INPP5F, ACADSB, SLFN5, HDAC9, ARRDC3, FKBP5, ZNF184, ZNF345, KLF12, PGAP1, EPRS1,
CNTN1, SLC2A3, PAIP2B, FYN, KIF21A, MIS18BP1, ZNF780A, TP53INP1, FANCA, SGK3, RGS5, ZNF462, MELTF, PNRC2, POLR1G, POPDC1, TENT5C, CASD1, ZFP62, ITGB8, TOP2B, ZNF382, ZNF146, SLC39A10
